# autosomal recessive nonsyndromic deafness 89

Organism: Caenorhabditis elegans
Source: Alliance of Genome Resources disease annotations
Evidence codes: IEA electronic annotation

An autosomal recessive nonsyndromic deafness that has material basis in mutation in the KARS gene on chromosome 16q23.

Associated genes (1):
- kars-1 (Lysine--tRNA ligase): implicated via orthology, IEA based on KARS1 (Hsa), KRS1 (Sce)

Identifier: DOID:0110534
Synonyms: AUTOSOMAL RECESSIVE NONSYNDROMIC HEARING LOSS 89; DEAFNESS, AUTOSOMAL RECESSIVE 89; DFNB89
Parent terms: is a autosomal recessive nonsyndromic deafness
